Organism: Rattus norvegicus
Source: Rat Genome Database disease ontology annotations
Evidence codes: ISO sequence orthology; ISS sequence or structural similarity

Genes annotated directly (3):
- Abcb6 (ATP binding cassette subfamily B member 6): ISO from ClinVar PMID:25741868
- Hfe (homeostatic iron regulator): ISO from ClinVar PMID:10381492; ISO from ClinVar PMID:11875012
- Ppox (protoporphyrinogen oxidase): ISO from CTD; ISO from OMIM; ISO from ClinVar PMID:10486317; 1 more

Disease: variegate porphyria
An autosomal dominant porphyria that is due to a deficiency of protoporphyrinogen oxidase (EC 1.3.3.4) in the LIVER, the seventh enzyme in the 8-enzyme biosynthetic pathway of HEME. Clinical features include both neurological symptoms and cutaneous lesions. Patients excrete increased levels of porphyrin precursors, COPROPORPHYRINS and protoporphyrinogen.
Identifier: DOID:4346
Synonyms: homozygous variegate porphyria; porphyria, South African type; porphyria variegata; PPOX deficiency; PPOX-related condition; protocoproporphyria
Parent terms: is a acute porphyria; is a Hepatic Porphyrias
Child terms with annotated genes: Variegate Porphyria, Childhood-Onset (1)
